GO term: adenylylsulfate-ammonia adenylyltransferase activity
Species: Macaca mulatta
Database: Gene Ontology annotations
Description: Catalysis of the reaction: 5'-adenylyl sulfate + NH4 = adenosine 5'-phosphoramidate + 2 H+ + sulfate.
Identifier: GO:0047352
Synonyms: adenylylsulphate-ammonia adenylyltransferase activity
Parent terms: is a adenylyltransferase activity
Aspect: molecular function
Evidence codes: IEA electronic annotation

Genes annotated directly (1):
- FHIT (fragile histidine triad diadenosine triphosphatase): enables, IEA
